Organism: Rattus norvegicus
Source: miEAA, GO Annotations indirect mature

microRNAs (4):
- rno-let-7i-5p
- rno-miR-146a-5p
- rno-miR-21-5p
- rno-miR-351-3p

microRNA set: tumor necrosis factor receptor binding (GO:0005164)
